microRNA set: Lepromatous Leprosy
Species: Homo sapiens
Database: miEAA, HMDD precursor

microRNAs (1):
- hsa-mir-21
